# arachidonate 11,12-epoxygenase activity

Organism: Rattus norvegicus
Source: Gene Ontology annotations
Aspect: molecular function
Evidence codes: IDA direct assay; IEA electronic annotation; ISO sequence orthology; TAS traceable author statement

Catalysis of an NADPH- and oxygen-dependent reaction that converts arachidonic acid to cis-11,12-epoxyeicosatrienoic acid.

Genes annotated directly (8):
- Cyp2j3 (cytochrome P450, family 2, subfamily j, polypeptide 3): enables, IEA
- Cyp4a2 (cytochrome P450, family 4, subfamily a, polypeptide 2): enables, TAS PMID:12060587
- Cyp1b1 (cytochrome P450, family 1, subfamily b, polypeptide 1): enables, IEA
- Cyp2j4 (cytochrome P450, family 2, subfamily j, polypeptide 4): enables, ISO
- Cyp4a2l1 (cytochrome P450, family 4, subfamily a, polypeptide 2 like 1): enables, TAS PMID:12060587
- Cyp1a1 (cytochrome P450, family 1, subfamily a, polypeptide 1): enables, IEA
- Cyp2c11 (cytochrome P450, subfamily 2, polypeptide 11): enables, IDA PMID:10491410; IEA
- Cyp2c23 (cytochrome P450, family 2, subfamily c, polypeptide 23): enables, IDA PMID:10491410; IDA PMID:8246128; IEA

Identifier: GO:0008405
Synonyms: arachidonic acid 11,12-epoxygenase activity
Parent terms: is a arachidonate epoxygenase activity
